BICR 16
Homo sapiens, Enrichr library DepMap WG CRISPR Screens Broad CellLines 2019

Set type: genes whose CRISPR knockout reduces the fitness of a cancer cell line
Resource: https://depmap.org/

Genes (395):
AAAS, ABCG1, ACLY, ACOT12, ACTG1, ACTG2, ACTR5, ADAR, ADAT3, ADPGK, AGFG2, ANKRD17, ANKRD24, AP3B1, ARF1, ARHGEF7, ARID1A, ARMC10, ARMC5, ARPC2, ASH2L, ASNS, ATG2A, ATP13A1, ATP1B3,
ATP23, ATP5MC1, ATP5PB, ATP5PF, ATP5PO, ATP6V0E1, B3GALT6, B4GALT3, BACC1, BAZ1B, BCAN, BCCIP, BDH2, BIRC2, BIRC6, BRAP, BRAT1, BRD2, BRD8, BTAF1, C17orf75, C19orf38, C19orf44, C9orf50, CACNA1A,
CACNA1G, CAMLG, CAND1, CAPN1, CAPRIN1, CASC3, CCDC12, CCDC137, CCDC51, CCDC88B, CCNT1, CD101, CD248, CDRT15P3, CELF1, CENPP, CEP68, CERCAM, CFAP69, CHKA, CHTF18, CHTOP, CLPP, CNEP1R1, CNTN2,
CNTNAP3B, COA5, COG6, COG7, COP1, COPS7A, CPAMD8, CRX, CRYBB3, CST6, CTC1, CTDNEP1, CTDSPL2, CYP2U1, DCPS, DDX28, DEXI, DNAJC5G, DNM1, DOLPP1, DPF2, DPH5, DSCC1, DTD2, DUOX2,
DUSP11, E2F4, EAF1, EAPP, EFNA3, EFR3A, EGLN1, EGLN2, EHBP1L1, ELOVL1, ENSA, EPB42, ERBB2, ERBB3, ERCC4, ESPN, EXT1, FADS2, FAM117B, FDX1, FDX2, FECH, FEM1A, FGFR1OP2, FIS1,
FLII, FNDC10, FOXL2, FOXN4, FPGS, FRAT2, FSAF1, FUBP1, FUT2, FUT4, GABPB1, GAD1, GATC, GIGYF2, GJD4, GOLGA6L6, GOLGA8M, GOLM2, GPHRA, GPI, GPR137, GPR37L1, GPR61, GPX8, GRHL2,
GRK2, H2AC7, H2BC21, H3C8, HAAO, HACL2, HERC2, HLA-G, HNRNPA2B1, HOMEZ, HOXD11, HOXD13, HOXD9, ILK, INS, IRF2BP2, IRS2, JOSD1, KATNA1, KIF20A, KIF22, KIF2C, KLF5, KNTC1, KRT17,
KRT18, KRTAP21-1, KRTCAP2, LARP4, LEMD2, LIG3, LIMS1, LIN52, LIPT1, LMNB1, LRRC1, LRRC10B, LSM10, LST1, LTBP3, LUC7L2, MAEA, MAP1LC3B, MARCHF5, MARCHF9, MATK, MATR3, MEAF6, MED16, MED24,
MED27, METTL5, MIB1, MIEF2, MIEN1, MIGA2, MRPL30, MRPL37, MRPS18C, MRPS28, MRPS30, MS4A6A, MTERF3, MTERF4, MTG1, MUS81, MYBPC3, MYCBP, MYH14, NAA40, NAAA, NBPF15, NCOA4, NDUFAF1, NDUFB7,
NEMF, NFATC2IP, NFE2L2, NGRN, NPIPB5, OGA, OR10A4, OR2A4, OR3A3, OR4A47, OR4N2, OR5A2, OTUB1, OXA1L, P2RY12, PABIR1, PACS2, PAICS, PAK1, PBRM1, PCNP, PCNT, PCNX3, PDCD6IP, PEX26,
PFDN4, PGM5, PI4KB, PIGH, PIK3CA, PIP5K1A, PITRM1, PLA2G4D, PNMT, PNPLA6, POLG, POLQ, POU2F1, PPHLN1, PPIAL4D, PPME1, PRAMEF12, PRAMEF17, PRPF39, PSME2, PTDSS1, PUM1, PYURF, RAC3, RALGAPA1,
RBM33, RBM4, RBM5, RBSN, RERE, RHOA, RNASEH1, RNF11, RNF181, RNF41, RPL13A, RPUSD4, RREB1, SACK1H, SAMD4B, SAP130, SCYL1, SEPHS1, SETD1B, SFTPB, SH3BP1, SIMC1, SLBP, SLC12A8, SLC25A1,
SLC25A28, SLC35B2, SLC39A5, SLC4A1AP, SLMAP, SMARCC1, SNAI2, SNAP29, SNRPB2, SNX22, SNX32, SOCS3, SOX10, SOX2, SOX9, SP9, SPOCD1, SPTSSA, SSH1, SSR2, ST20, ST6GALNAC4, ST8SIA5, STAMBP, STN1,
STRA13, STRN3, SUB1, SUCLG1, SUDS3, SUPT7L, SWSAP1, SYT12, SYT15, TADA1, TAF5L, TAF6L, TAPT1, TBP, TEKT2, TENT4B, TEPSIN, TFAP4, TFB1M, TIGD1, TIGD3, TIMM17A, TIPRL, TJP3, TM2D2,
TM2D3, TM9SF2, TMED10, TMEM38A, TMT1A, TNFRSF8, TOX4, TRIP12, TRIR, TRMT10C, TSSK6, TTLL11, TUBA4A, TULP1, TWF1, TYRO3, UBE2C, UBE2K, UBE3D, UBFD1, UGCG, UMPS, USE1, USH1G, USP18,
VPS37C, VPS39, VPS45, VPS54, VPS72, WARS2, WBP1L, WBP4, WDR83, WHAMM, WWTR1, XRCC1, YTHDF2, ZBTB7A, ZC3H10, ZFP36L1, ZNF506, ZNF593, ZNF658, ZNF69
